Organism: Mus musculus
Source: miEAA, GO Annotations indirect mature

microRNAs (6):
- mmu-miR-3473d
- mmu-miR-509-5p
- mmu-miR-3097-3p
- mmu-miR-717
- mmu-miR-674-5p
- mmu-miR-466g

microRNA set: negative regulation of antigen processing and presentation of peptide antigen via MHC class I (GO:0002590)
